thiamine transmembrane transport
Sus scrofa, Gene Ontology annotations

The process in which thiamine is transported across a membrane. Thiamine is vitamin B1, a water soluble vitamin present in fresh vegetables and meats, especially liver.

Identifier: GO:0071934
Synonyms: thiamin transmembrane transport; thiamine membrane transport; vitamin B1 transmembrane transport
Parent terms: is a thiamine transport; is a vitamin transmembrane transport; is a azole transmembrane transport; is a pyrimidine-containing compound transmembrane transport
Child terms with annotated genes: thiamine pyrophosphate transmembrane transport (2)
Aspect: biological process
Evidence codes: IEA electronic annotation; ISS sequence or structural similarity

Genes annotated directly (4):
- SLC19A2 (solute carrier family 19 member 2): involved in, IEA
- SLC19A3 (solute carrier family 19 member 3): involved in, IEA
- SLC22A1 (solute carrier family 22 member 1): involved in, IEA; ISS
- SLC22A2 (solute carrier family 22 member 2): involved in, IEA; ISS

Further genes annotated to more specific terms (2):
SLC25A19, SLC44A4
